Organism: Homo sapiens
Source: Rat Genome Database disease ontology annotations
Evidence codes: IAGP association of genotype and phenotype

Genes annotated directly (1):
- CIT (citron rho-interacting serine/threonine kinase): IAGP from ClinVar; IAGP from OMIM; IAGP from ClinVar PMID:25741868; 1 more

Disease: primary autosomal recessive microcephaly 17
A primary autosomal recessive microcephaly that has material basis in homozygous or compound heterozygous mutation in the CIT gene on chromosome 12q24.
Identifier: DOID:0070288
Synonyms: CIT-RELATED CONDITION; MCPH17
Parent terms: is a autosomal recessive primary microcephaly
